immunoglobulin complex
Gallus gallus, Gene Ontology annotations

A protein complex that in its canonical form is composed of two identical immunoglobulin heavy chains and two identical immunoglobulin light chains, held together by disulfide bonds and sometimes complexed with additional proteins. An immunoglobulin complex may be embedded in the plasma membrane or present in the extracellular space, in mucosal areas or other tissues, or circulating in the blood or lymph.

Identifier: GO:0019814
Parent terms: is a protein-containing complex
Child terms with annotated genes: B cell receptor complex (1); immunoglobulin complex, circulating (4); IgG immunoglobulin complex (1); IgA immunoglobulin complex (1); IgM immunoglobulin complex (2)
Aspect: cellular component
Evidence codes: IBA biological aspect of ancestor

Genes annotated directly: part of, IBA (10):
A0A8V0ZZJ1, A0A8V1A3D7, A0A8V0ZZD4, A0A8V0ZVP0, P04210, A0A8V0ZZT5, A0A8V0ZZS5, A0A8V1A3B5, A0A8V0ZZH6, IGLL1

Further genes annotated to more specific terms (6):
- A0A8V0XEJ0
- A0A8V0XEJ5
- CD79B (CD79b molecule)
- JCHAIN (joining chain of multimeric IgA and IgM)
- P01875
- P20763
